negative regulation of canonical Wnt signaling pathway (GO:0090090)
Drosophila melanogaster, FlyEnrichr library GO Biological Process 2018

Set type: genes annotated to a Gene Ontology biological process

Genes (34):
Axn, Cow, Bili, SkpA, pbl, Rho1, gro, TER94, nmo, Apc, phyl, Sin3A, Coop, pav, Mmp2, nkd, rept, CkIalpha, SoxN, nej, wts, CtBP, Apc2, hpo, Notum,
slmb, Roc1a, RanBP3, otk, tum, lic, Cul1, sgg, Sulf1
